Organism: Dictyostelium discoideum
Source: Gene Ontology annotations
Aspect: biological process
Evidence codes: IBA biological aspect of ancestor

Genes annotated directly (3):
- DDB_G0284369 (DUF298 family protein): involved in, IBA
- DDB_G0272016 (hypothetical protein): involved in, IBA
- DDB_G0290025 (hypothetical protein): involved in, IBA

GO term: positive regulation of protein neddylation
Any process that activates or increases the frequency, rate or extent of protein neddylation.
Identifier: GO:2000436
Synonyms: positive regulation of RUB1-protein conjugation
Parent terms: is a positive regulation of protein modification by small protein conjugation or removal; is a regulation of protein neddylation
Regulates: positively regulates protein neddylation
